# Fndc3b

Organism: Mus musculus
Source: miEAA, miRTarBase mature

microRNAs (9):
- mmu-miR-19b-3p
- mmu-miR-181a-5p
- mmu-miR-190a-5p
- mmu-miR-30e-5p
- mmu-miR-129-5p
- mmu-miR-96-5p
- mmu-miR-215-5p
- mmu-miR-876-5p
- mmu-miR-182-5p
